delayed embryo implantation
Mus musculus, Mouse Genome Informatics, Mammalian Phenotype annotations of single-gene genotypes

any lag in the normal time course necessary for the attachment of the blastocyst to the endometrium

Identifier: MP:0009649
Parent terms: is a abnormal embryo implantation

Genes whose perturbation gives this phenotype (2):
- Olfm1 (olfactomedin 1): Olfm1<tm1.1Lex>/Olfm1<tm1.1Lex> PMID:26107991
- Lpar3 (lysophosphatidic acid receptor 3): Lpar3<tm1Jch>/Lpar3<tm1Jch> PMID:15875025
